# eosinophilia-myalgia syndrome

Organism: Homo sapiens
Source: Rat Genome Database disease ontology annotations
Evidence codes: EXP inferred from experiment

A hypereosinophilic syndrome that is characterized by subacute onset of myalgias and peripheral eosinophilia, followed by chronic neuropathy and skin induration.

Genes annotated directly (2):
- HLA-DQA1 (major histocompatibility complex, class II, DQ alpha 1): EXP from CTD PMID:19790128
- HLA-DRB1 (major histocompatibility complex, class II, DR beta 1): EXP from CTD PMID:19790128

Identifier: DOID:998
Synonyms: eosinophilia-myalgia syndromes; L-tryptophan-related eosinophilia-myalgia syndrome
Parent terms: is a muscular disease; is a hypereosinophilic syndrome
